Gene list: Sex determination WP291
Species: Caenorhabditis elegans
Database: WormEnrichr library WikiPathways 2018
Set type: genes taking part in a curated pathway

Genes (16):
- fem-1 (Sex-determining protein fem-1)
- fem-2 (Protein phosphatase fem-2)
- fem-3 (Sex-determination protein fem-3)
- fox-1 (Sex determination protein fox-1)
- her-1 (Protein her-1)
- sdc-1 (C2H2-type domain-containing protein;Zinc finger protein sdc-1)
- sdc-2 (Sex determination and dosage compensation protein sdc-2)
- sdc-3 (Zinc finger protein sdc-3)
- sea-1 (T-box transcription factor 18)
- sea-2 (Signal element on autosome protein 2)
- sel-10 (F-box/WD repeat-containing protein sel-10)
- sex-1 (Steroid hormone receptor family member cnr14)
- tra-1 (Sex-determining transformer protein 1)
- tra-2 (Sex-determining transformer protein 2)
- tra-3 (Calpain-5)
- xol-1 (XO lethal protein 1)
